Organism: Canis lupus familiaris
Source: Gene Ontology annotations
Aspect: biological process
Evidence codes: IEA electronic annotation

Genes annotated directly: involved in, IEA (4):
GRIN2A, GRIN2B, GRIN3A, TH

Further genes annotated to more specific terms (6):
ADCY7 CRHBP DBH GLRA1 GLRA2 OPRM1

GO term: response to ethanol
Any process that results in a change in state or activity of a cell or an organism (in terms of movement, secretion, enzyme production, gene expression, etc.) as a result of an ethanol stimulus.
Identifier: GO:0045471
Parent terms: is a response to alcohol
Child terms with annotated genes: behavioral response to ethanol (3); cellular response to ethanol (3)
